Organism: Mus musculus
Source: miEAA, NPInter mature

microRNAs (1):
mmu-miR-6240

microRNA set: Adcyap1r1
